Compound: darifenacin
Species: Homo sapiens
Database: DrugCentral

Targets (8):
- ADRB1 (adrenoceptor beta 1): pIC50 6.5; gpcr
- ADRB2 (adrenoceptor beta 2): pKi 7.21; gpcr
- CHRM1 (cholinergic receptor muscarinic 1): pKi 8.3; gpcr
- CHRM2 (cholinergic receptor muscarinic 2): antagonist; pKi 7.6; gpcr
- CHRM3 (cholinergic receptor muscarinic 3): antagonist; mechanism of action; pKd 9.52; gpcr
- CHRM4 (cholinergic receptor muscarinic 4): pKi 8.1; gpcr
- CHRM5 (cholinergic receptor muscarinic 5): pKi 8.64; gpcr
- DRD2 (dopamine receptor D2): pIC50 4.6; gpcr
